Organism: Macaca mulatta
Source: Gene Ontology annotations
Aspect: cellular component
Evidence codes: IBA biological aspect of ancestor; IEA electronic annotation

Genes annotated directly (4):
- A0A5F8APL3: is active in, IBA
- FKBP1A (FKBP prolyl isomerase 1A): is active in, IBA
- TMEM38A (transmembrane protein 38A): is active in, IBA; IEA | located in, IEA
- TMEM38B (transmembrane protein 38B): is active in, IBA

Genes annotated directly: located in, IEA (15):
NOS1, REEP5, SYNE2, CASQ1, ASPH, ATP2A3, MRLN, ATP2A2, DMPK, ATP2A1, PLN, ITPR2, F6ZX97, SRL, DHRS7C

Genes annotated directly: is active in, IBA | located in, IEA (5):
FKBP1B, KLHL41, RYR1, RYR2, RYR3

Further genes annotated to more specific terms (4):
- JPH3 (junctophilin 3)
- JPH4 (junctophilin 4)
- JPH1 (junctophilin 1)
- JPH2 (junctophilin 2)

GO term: sarcoplasmic reticulum membrane
The lipid bilayer surrounding the sarcoplasmic reticulum.
Identifier: GO:0033017
Parent terms: is a endoplasmic reticulum membrane; is a bounding membrane of organelle; part of sarcoplasmic reticulum
Child terms with annotated genes: junctional sarcoplasmic reticulum membrane (5); ryanodine receptor complex (2)
